GO term: response to gamma radiation
Species: Gallus gallus
Database: Gene Ontology annotations
Description: Any process that results in a change in state or activity of a cell or an organism (in terms of movement, secretion, enzyme production, gene expression, etc.) as a result of a gamma radiation stimulus. Gamma radiation is a form of electromagnetic radiation (EMR) or light emission of a specific frequency produced from sub-atomic particle interaction, such as electron-positron annihilation and radioactive decay. Gamma rays are generally characterized as EMR having the highest frequency and energy, and also the shortest wavelength, within the electromagnetic radiation spectrum.
Identifier: GO:0010332
Parent terms: is a response to ionizing radiation
Child terms with annotated genes: cellular response to gamma radiation (10)
Aspect: biological process
Evidence codes: IEA electronic annotation

Genes annotated directly (2):
- FANCD2 (Fanconi anemia complementation group D2): involved in, IEA
- DCUN1D3 (defective in cullin neddylation 1 domain containing 3): involved in, IEA

Further genes annotated to more specific terms (10):
ATM, ATR, HRAS, HSF1, MDM2, TMEM109, WRN, XRCC5, XRCC6, YAP1
